Organism: Sus scrofa
Source: Gene Ontology annotations
Aspect: biological process
Evidence codes: IBA biological aspect of ancestor; IEA electronic annotation

Genes annotated directly (2):
- PHACTR4 (phosphatase and actin regulator 4): involved in, IBA; IEA
- SOX10 (SRY-box transcription factor 10): involved in, IBA; IEA

Genes annotated directly: involved in, IEA (5):
- ERBB4 (erb-b2 receptor tyrosine kinase 4)
- FN1 (fibronectin 1)
- GFAP (glial fibrillary acidic protein)
- HTR2B (5-hydroxytryptamine receptor 2B)
- SOX8 (SRY-box transcription factor 8)

Genes annotated directly: involved in, IBA (5):
- CORO1C (coronin 1C)
- NRP1 (neuropilin 1)
- RADIL (Rap associating with DIL domain)
- SEMA3C (semaphorin 3C)
- SEMA3D (semaphorin 3D)

Further genes annotated to more specific terms (8):
NRP2, SEMA3A, SEMA3F, EDNRA, CDC42, EDN1, PHOX2B, PITX2

GO term: neural crest cell migration
The characteristic movement of cells from the dorsal ridge of the neural tube to a variety of locations in a vertebrate embryo.
Identifier: GO:0001755
Parent terms: is a mesenchymal cell migration; part of neural crest cell development
Child terms with annotated genes: cardiac neural crest cell migration involved in outflow tract morphogenesis (4); trunk neural crest cell migration (3); neural crest cell migration involved in autonomic nervous system development (6)
